# CIRBP

Organism: Homo sapiens
Source: miEAA, miRTarBase mature

microRNAs (2):
hsa-miR-24-3p, hsa-miR-30a-5p
